# receptor-mediated endocytosis (GO:0006898)

Organism: Caenorhabditis elegans
Source: WormEnrichr library GO Biological Process GeneRIF Predicted zscore
Set type: genes predicted for the term from their co-expression with genes already linked to it

Genes (200):
nlr-1, F57G12.1, apm-1, lin-1, mlk-1, nhr-49, vab-1, B0198.3, rig-1, F40B5.2, bam-2, dip-2, hbl-1, efn-2, rpm-1, egal-1, T19C3.4, par-1, ceh-48, T14B1.1, egl-30, pac-1, toca-1, tol-1, plx-2,
rfip-1, klc-2, ina-1, Y64G10A.7, atgp-1, asd-2, W06F12.2, dgn-1, ptp-3, jph-1, nhx-4, dep-1, sqst-1, mel-11, tat-5, magu-4, tag-278, ttbk-7, unc-112, jmjd-3.1, unc-115, spc-1, M01B12.4, egl-15, dnj-20,
bicd-1, ZC443.3, R03H10.2, nhr-43, apl-1, let-60, atf-2, F57A8.1, ftt-2, fln-2, lit-1, smp-1, sdpn-1, unc-60, kin-29, lst-6, sup-37, F26F12.3, K09F5.6, ephx-1, zfp-1, snf-1, F54E4.3, dlk-1, gei-13,
vab-3, rrc-1, cey-1, syd-2, C11E4.6, egl-19, rin-1, ark-1, nsy-4, arrd-25, cutl-28, chts-1, dlg-1, gid-2, magu-2, pes-4, prmn-1, C34F6.10, ddr-2, F11E6.8, gly-6, unc-83, hlb-1, acy-3, nhr-14,
ddr-1, sek-1, pqn-18, alg-1, F11D5.1, unc-73, fdgt-1, daf-16, B0353.1, tes-1, sma-9, unc-43, F42C5.9, frm-3, C02B10.3, sup-12, pxf-1, miz-1, daf-19, F10G8.8, K10C3.4, elt-3, syd-9, soc-2, rsf-1,
agr-1, pptr-1, R02F11.3, W06H8.6, wrk-1, ZK287.1, C17H11.6, pqn-73, ldb-1, afd-1, lgl-1, rgl-1, max-2, ttyh-1, nhr-3, set-19, cdh-9, dsh-1, unc-44, shn-1, inx-5, ehs-1, bris-1, dnbp-1, tag-250,
rab-11.1, unc-16, C33D9.6, pros-1, rho-1, apb-1, mig-39, eva-1, rab-1, F54D1.6, csnk-1, hif-1, dyf-7, unc-70, ret-1, F07C6.4, iff-2, W03G11.4, exc-5, F33G12.6, pmk-3, aex-3, egl-27, hda-4, C06B8.7,
F38B6.6, frm-2, hlh-30, let-526, frm-7, F43B10.1, ptb-1, zag-1, F28C1.3, blmp-1, mig-6, somi-1, ncl-1, rig-3, unc-53, mab-31, exc-7, T28D6.4, ajm-1, tag-196, lin-59, tmc-2, vab-9, egl-44, F14B8.5
